# rRNA processing in the nucleus and cytosol

Organism: Homo sapiens
Source: Harmonizome dataset Reactome Pathways 2024
Set type: pathway
Association: protein-pathway associations from curated pathways
Measurement: association by literature curation

Genes (193):
RPL41, EXOSC1, PDCD11, KRR1, NOP58, RPL13, RPL29, PELP1, NAT10, RPS24, RPL4, RPS10, RPP40, RPLP1, NOC4L, WDR12, RRP1, RPS2, GAR1, RPS27A, RPSA, NOL12, RPS9, UTP15, RPS3A,
UTP3, DKC1, NOL6, EXOSC9, RPL36, TBL3, RPS29, LAS1L, RPP30, NOL11, RPS28, RPS17, RPS4Y2, RPL5, PWP2, PES1, TSR3, RPL3, NHP2, RPL22L1, NOP10, RPS14, NIP7, UTP25, RPS7,
RPS23, FTSJ3, RPL10L, RPS8, UTP4, RPL7, RPL10, UTP6, RPL6, DDX49, RPL19, RIOK3, RPL14, RPL7A, RPS6, RPL22, RPL18A, RIOK2, GNL3, RRP36, CSNK1E, BMS1, TSR1, MPHOSPH10, RPS4X,
RPL24, RPL17, EXOSC8, RPS26, RPS4Y1, DHX37, THUMPD1, RPL21, RPS27, RPL26L1, RPL38, RPL36AL, EMG1, RPL39L, RPS13, C1D, BUD23, RPL13A, FBL, RPS20, RPL11, RRP9, EXOSC4, RPL36A, IMP3,
RPP25, RPS15A, RPL8, ERI1, UTP11, BYSL, NOP14, RPP38, ISG20L2, RPL27, UTP18, FAU, RRP7A, RPP14, RPS16, EBNA1BP2, RPLP0, HEATR1, RPS21, WDR18, NOP56, RPP21, BOP1, MTREX, RPL12,
RPL10A, RPS19, RPS18, RPL27A, RPS27L, RCL1, LTV1, RBM28, DDX52, EXOSC5, RPL23, RPL35A, FCF1, RPL3L, TRMT112, RPS11, RPL15, RPL32, RPL39, RPL35, RPL30, RPL9, EXOSC3, WDR75, NUCLEOLIN,
IMP4, EXOSC2, TEX10, DDX21, UTP14A, RPS5, UTP20, RPL31, RPS25, UBA52, RPS15, RPL37A, RPS3, RIOK1, WDR46, XRN2, RPS12, RPLP2, WDR36, WDR43, RPL37, PNO1, RPL26, DIS3, RPL28,
MPHOSPH6, DDX47, NOP2, EXOSC6, EXOSC10, WDR3, DCAF13, NOB1, RPL34, DIMT1, NOL9, RPL18, SENP3, SNU13, RPL23A, UTP14C, CSNK1D, EXOSC7

Link: https://reactome.org/PathwayBrowser/#/R-HSA-8868773
